# Stasis dermatitis

Organism: Homo sapiens
Source: DisGeNET, all sources
Class: Disease or Syndrome

Score below 0.1, mostly text-mined (7):
CD68 ICAM1 MMP1 TIMP1 VCAM1 CD163 IL31

UMLS: C0011620
